Apis cerana cerana: curated Gene Ontology annotations
Source: UniProt-GOA
Evidence codes: ISS sequence or structural similarity

extracellular region (cellular component, GO:0005576)
- Q95PD7 (Hyaluronidase): located in, ISS
- Q86QT2 (Apamin): located in, ISS

IgE binding (molecular function, GO:0019863)
- Q95PD7: enables, ISS

hyalurononglucosaminidase activity (molecular function, GO:0004415)
- Q95PD7: enables, ISS

venom-mediated disruption of extracellular matrix in another organism (biological process, GO:0044523)
- Q95PD7: involved in, ISS
